GOBP_ACTIN_FILAMENT_POLYMERIZATION
Homo sapiens, MSigDB 2026.2.Hs, GO biological process

actin filament polymerization

Exact source: GO:0030041

Members (134):
- ABITRAM (actin binding transcription modulator)
- ABL1 (ABL proto-oncogene 1, non-receptor tyrosine kinase)
- ADD1 (adducin 1)
- ADD2 (adducin 2)
- ADD3 (adducin 3)
- AIF1 (allograft inflammatory factor 1)
- ALOX15 (arachidonate 15-lipoxygenase)
- ANG (angiogenin)
- ARF6 (ARF GTPase 6)
- ARFGEF1 (ARF guanine nucleotide exchange factor 1)
- ARHGAP18 (Rho GTPase activating protein 18)
- ARHGAP28 (Rho GTPase activating protein 28)
- ARHGAP40 (Rho GTPase activating protein 40)
- ARHGAP6 (Rho GTPase activating protein 6)
- ARPC2 (actin related protein 2/3 complex subunit 2)
- ARPC4 (actin related protein 2/3 complex subunit 4)
- ARPC5 (actin related protein 2/3 complex subunit 5)
- ARPC5L (actin related protein 2/3 complex subunit 5 like)
- ASB2 (ankyrin repeat and SOCS box containing 2)
- AVIL (advillin)
- BAG4 (BAG cochaperone 4)
- BAIAP2 (BAR/IMD domain containing adaptor protein 2)
- BAIAP2L1 (BAR/IMD domain containing adaptor protein 2 like 1)
- BAIAP2L2 (BAR/IMD domain containing adaptor protein 2 like 2)
- BIN1 (bridging integrator 1)
- C15orf62 (chromosome 15 open reading frame 62)
- CAPG (capping actin protein, gelsolin like)
- CAPZA1 (capping actin protein of muscle Z-line subunit alpha 1)
- CAPZA2 (capping actin protein of muscle Z-line subunit alpha 2)
- CAPZA3 (capping actin protein of muscle Z-line subunit alpha 3)
- CAPZB (capping actin protein of muscle Z-line subunit beta)
- CARMIL1 (capping protein regulator and myosin 1 linker 1)
- CARMIL2 (capping protein regulator and myosin 1 linker 2)
- CATIP (ciliogenesis associated TTC17 interacting protein)
- CCL11 (C-C motif chemokine ligand 11)
- CCL21 (C-C motif chemokine ligand 21)
- CCL24 (C-C motif chemokine ligand 24)
- CCL26 (C-C motif chemokine ligand 26)
- CCR7 (C-C motif chemokine receptor 7)
- CDC42EP1 (CDC42 effector protein 1)
- CDC42EP2 (CDC42 effector protein 2)
- CDC42EP3 (CDC42 effector protein 3)
- CDC42EP4 (CDC42 effector protein 4)
- CDC42EP5 (CDC42 effector protein 5)
- CFL1 (cofilin 1)
- COBL (cordon-bleu WH2 repeat protein)
- CORO7 (coronin 7)
- COTL1 (coactosin like F-actin binding protein 1)
- CRACD (capping protein inhibiting regulator of actin dynamics)
- CSF3 (colony stimulating factor 3)
- CTTN (cortactin)
- CYFIP1 (cytoplasmic FMR1 interacting protein 1)
- CYFIP2 (cytoplasmic FMR1 interacting protein 2)
- CYRIA (CYFIP related Rac1 interactor A)
- CYRIB (CYFIP related Rac1 interactor B)
- DAAM2 (dishevelled associated activator of morphogenesis 2)
- DIAPH1 (diaphanous related formin 1)
- DIAPH2 (diaphanous related formin 2)
- DIAPH3 (diaphanous related formin 3)
- EPS8 (EGFR pathway substrate 8, signaling adaptor)
- ESAM (endothelial cell adhesion molecule)
- EVL (Enah/Vasp-like)
- FAM107A (family with sequence similarity 107 member A)
- FCHSD1 (FCH and double SH3 domains 1)
- FCHSD2 (FCH and double SH3 domains 2)
- FER (FER tyrosine kinase)
- FHDC1 (FH2 domain containing 1)
- FLII (FLII actin remodeling protein)
- GBA2 (glucosylceramidase beta 2)
- GSN (gelsolin)
- HAX1 (HCLS1 associated protein X-1)
- HCK (HCK proto-oncogene, Src family tyrosine kinase)
- HCLS1 (hematopoietic cell-specific Lyn substrate 1)
- HIP1R (huntingtin interacting protein 1 related)
- INF2 (inverted formin 2)
- JAK2 (Janus kinase 2)
- KANK1 (KN motif and ankyrin repeat domains 1)
- KANK2 (KN motif and ankyrin repeat domains 2)
- KANK3 (KN motif and ankyrin repeat domains 3)
- KANK4 (KN motif and ankyrin repeat domains 4)
- LATS1 (large tumor suppressor kinase 1)
- LMOD1 (leiomodin 1)
- LMOD2 (leiomodin 2)
- LMOD3 (leiomodin 3)
- MICALL2 (MICAL like 2)
- MIR214 (microRNA 214)
- MSRB1 (methionine sulfoxide reductase B1)
- MSRB2 (methionine sulfoxide reductase B2)
- MTPN (myotrophin)
- MYADM (myeloid associated differentiation marker)
- NCK1 (NCK adaptor protein 1)
- NCK2 (NCK adaptor protein 2)
- NCKAP1 (NCK associated protein 1)
- NCKAP1L (NCK associated protein 1 like)
- PAK3 (p21 (RAC1) activated kinase 3)
- PFN1 (profilin 1)
- PFN2 (profilin 2)
- PFN3 (profilin 3)
- PLEKHG2 (pleckstrin homology and RhoGEF domain containing G2)
- PREX1 (phosphatidylinositol-3,4,5-trisphosphate dependent Rac exchange factor 1)
- PRKCD (protein kinase C delta)
- PRKCE (protein kinase C epsilon)
- PTK2B (protein tyrosine kinase 2 beta)
- PYCARD (PYD and CARD domain containing)
- RAC1 (Rac family small GTPase 1)
- RASA1 (RAS p21 protein activator 1)
- RDX (radixin)
- SCIN (scinderin)
- SLIT2 (slit guidance ligand 2)
- SNX9 (sorting nexin 9)
- SSH1 (slingshot protein phosphatase 1)
- SSH2 (slingshot protein phosphatase 2)
- SSH3 (slingshot protein phosphatase 3)
- SVIL (supervillin)
- TENM1 (teneurin transmembrane protein 1)
- TMOD1 (tropomodulin 1)
- TMOD2 (tropomodulin 2)
- TMOD3 (tropomodulin 3)
- TMOD4 (tropomodulin 4)
- TMSB4X (thymosin beta 4 X-linked)
- TRIOBP (TRIO and F-actin binding protein)
- TTC17 (tetratricopeptide repeat domain 17)
- TWF1 (twinfilin actin binding protein 1)
- TWF2 (twinfilin actin binding protein 2)
- VASP (vasodilator stimulated phosphoprotein)
- VIL1 (villin 1)
- VILL (villin like)
- WAS (WASP actin nucleation promoting factor)
- WASF1 (WASP family member 1)
- WASF3 (WASP family member 3)
- WASHC2C (WASH complex subunit 2C)
- WASHC3 (WASH complex subunit 3)
- WASHC5 (WASH complex subunit 5)
- WASL (WASP like actin nucleation promoting factor)
